Organism: Homo sapiens
Source: DSigDB
Evidence: approved drug, ChEMBL activity

Targets (2):
- EHMT2 (euchromatic histone lysine methyltransferase 2): Potency 44668.4 nM
- NFE2L2 (NFE2 like bZIP transcription factor 2): Potency 20596.2 nM

Compound: PHENAZINE
